Transcription factor: IKZF2 (IKAROS family zinc finger 2)
Species: Homo sapiens
Database: ChEA3 tissue library, skin
Content: genes co-expressed with the factor in samples of this tissue

Co-expressed genes (300):
TENM1, TRGC1, SLA, CD247, SH2D1A, LEF1, TRAT1, RNF19A, GARIN3, PDCD1, BTLA, MYO7A, RP11-142I2.1, CLECL1, SCML4, TRAV8-3, TRAV8-4, RP11-379I19.2, FYB1, TRAJ6, MTCO2P33, TRBV19, TIMD4, CCR6, NCR3,
ANKRD44, CD52, KIR3DL2, CYTH1, RABGAP1L, MTND1P30, PTPRC, AC018717.2, ITK, GPRIN3, TRAC, PRKCH, CD84, ZNF831, P2RY8, TRAJ7, LY75, CD28, TRAF3IP3, CLEC2D, SKAP1, RNF125, CD3D, RORA, ZC3H6,
MAP3K1, RASAL3, TRAJ5, GPR174, CD200R1, TMC8, TESPA1, P2RY10, RCSD1, TRAV8-2, SEMA4D, GIMAP7, SPN, MAF, ZMAT1, TEX13D, TRAJ4, ARAP2, BCL11B, ATAD2B, TRGJ1, TRGJ2, TRAJ3, CDC42SE2, SORL1,
TIAM1, MYB, TRBJ1-2, DOCK8, RNF38, CD69, SASH3, MARCHF1, CCDC88C, RASA2, KIR2DS2, TMEM65, DDHD1, CSF2RB, ARID1B, CD3E, IL2RG, RASGRP1, PTPN7, LDLRAD4, TBC1D10C, TRAJ2, TNFAIP8, GPR155, AFF1,
HOOK3, HYCC2, N4BP2L1, CTB-133G6.1, EVL, CFLAR, CNOT6L, TANC1, EVI2B, GPR183, CELF2, CARD8, ARFGEF1, HIPK1, MYO1F, GIMAP4, TRAJ1, UBASH3A, KMT2E, IRAG2, SH3BP2, CARINH, ZNF431, MTCO2P11, NCOA2,
BIRC3, PIK3CG, LRIG2, AKNA, TNFSF14, NLRC3, CD40LG, ANKRD12, ZNF292, NEBL, ARHGAP15, PCF11, HECA, FAM135A, KLF8, TET3, ZC2HC1A, TC2N, TAF1, REST, LRRC8B, REL, TET2, RC3H1, PLEKHA1,
INTS6L, SESN1, TPRG1, P2RY14, GAN, NAB1, TCAF2, ATF7IP, FBXW7, NLRC5, SHPRH, NFATC2, XRN1, HLA-DQA1, TMEM106B, RELCH, LAT, SPINK14, ZNF736, NCKAP1L, MED13, TNFSF8, IL16, MEOX1, MBTD1,
ZNF273, RNF149, TRBC2, MYO1G, PLCL2, IKZF3, EPS15, ITGAL, RASSF5, ELK4, ZFP14, MCM9, PCMTD1, RPS6KA5, RP11-504P24.3, SLC9C1, BAZ2B, MAP3K2, UVSSA, VAV1, HELB, NIPAL1, GLCCI1, CENPC, ZNRF2,
BRWD3, CCR7, AKAP13, OR2A9P, CTHRC1P1, UBN2, AC019185.2, HIPK3, AFTPH, SPATA6L, ZNF91, CLCN3, RP1-153P14.3, L3MBTL4, N4BP2L2, CD1E, TMEM168, SLC35A3, BIN2, AADACL2, CDK13, MAPK8, BTC, MS4A6A, FER,
MPV17L, YPEL2, ATG2B, PRKCB, CDC14A, SPTBN5, SSH2, ADAM32, HEATR5B, ZBTB25, VPS36, ATP6V0A2, YAF2, CLEC2A, NFATC3, NHLRC2, JAK2, ZNF506, CTDSPL2, TIGIT, CD226, PIK3C2B, CD1A, CPEB2, CCR8,
PPM1L, ARL5A, ZC3H11A, MPP7, EPPK1, PTPRCAP, ADAM28, ALG13, HACE1, KIF21A, ZBTB37, EMB, SLFN12L, YTHDC1, PEBP1P3, FRYL, KCTD18, CRLF3, RAB11FIP1, TRAJ8, RSBN1L, HAL, KLHL6, SMARCA2, TTC39B,
YTHDC2, PPP4R3A, PPARGC1B, RMND5A, BCL2, DLG2, IPMK, SPOPL, CNTNAP3B, CASP10, MYLK3, ARHGAP25, ANKRD46, SENP7, ZDHHC21, FAABTP, FGFR2, CMAHP, LRRC1, TNFRSF19, GCSAM, CCDC30, VPS13B, DENND11, BCL11A
